GO term: response to photooxidative stress
Species: Homo sapiens
Database: Gene Ontology annotations
Description: Any process that results in a change in state or activity of a cell or organism (in terms of movement, secretion, enzyme production, gene expression, etc.) as the result of a photooxidative stress, the light-dependent generation of active oxygen species. The process begins with detection of the stimulus and ends with a change in state or activity or the cell or organism.
Identifier: GO:0080183
Parent terms: is a response to oxidative stress
Aspect: biological process
Evidence codes: IEA electronic annotation; ISS sequence or structural similarity

Genes annotated directly (1):
- NXNL1 (nucleoredoxin like 1): involved in, ISS; IEA
